Curated Gene Ontology annotations of one organism
Evidence codes: ISS sequence or structural similarity

host cell endoplasmic reticulum membrane (cellular component, GO:0044167)
- Q02478 (Genome polyprotein): located in, ISS

Organism: Louping ill virus (strain Negishi 3248/49/P10)
